Phenotype: germ tube formation: normal
Species: Candida albicans SC5314
Database: Candida Genome Database phenotype annotations
Description: Formation of an elongated evagination that develops from a yeast-form cell and continues growth to become a hyphal cell. The initiation of germ tube growth is referred to as the yeast-to-hyphal transition.

Genes whose perturbation gives this phenotype (33):
- ALS1 (adhesin factor ALS1): null, homozygous diploid, classical genetics, RPMI medium PMID:15256583
- ALS3 (adhesin ALS3): null, homozygous diploid, classical genetics, RPMI or Lee's media PMID:15256583
- ASH1 (DNA-binding transcription repressor): null, homozygous diploid, classical genetics, liquid serum-containing medium PMID:12446785
- BMH1 (14-3-3 family protein): null, heterozygous diploid, classical genetics, serum-containing or M199 media PMID:15197733
- CHK1 (Chk1p): null, homozygous diploid, classical genetics, serum-containing medium PMID:15470110
- CHS2 (chitin synthase I): null, homozygous diploid, classical genetics, serum-containing medium, wild-type germ tube morphology PMID:8016141
- CHS3 (chitin synthase): null, homozygous diploid, classical genetics, serum- or GlcNAc-containing media, or RPMI 1640 PMID:7479842; null, heterozygous diploid, classical genetics, serum- or GlcNAc-containing media, or RPMI 1640 PMID:7479842
- CHS8 (Chs8p): null, homozygous diploid, classical genetics, wild-type germ tube morphology PMID:14516767
- CHT1 (Cht1p): null, homozygous diploid, classical genetics, serum-containing medium PMID:16214381
- CHT2 (GPI-linked chitinase CHT2): null, homozygous diploid, classical genetics, serum-containing medium PMID:16214381
- CLB2 (B-type cyclin): repressible, heterozygous diploid, classical genetics, serum-containing medium PMID:15888543
- CPH1 (homeodomain family transcription factor): null, homozygous diploid, classical genetics, arginine- or urea-containing media or 5% carbon dioxide PMID:19188358; null, homozygous diploid, classical genetics, liquid serum-containing medium PMID:7992058
- CPP1 (tyrosine/serine/threonine protein phosphatase): null, homozygous diploid, classical genetics, liquid media PMID:9398674
- CSH1 (Csh1p): null, homozygous diploid, classical genetics PMID:11371521
- CSH3 (Csh3p): null, homozygous diploid, classical genetics, liquid Lee's medium PMID:14756779
- CSP37 (Csp37p): null, homozygous diploid, classical genetics, GlcNAc-containing or Lee's media PMID:9244249
- CST20 (mitogen-activated protein kinase kinase kinase kinase): null, homozygous diploid, classical genetics, solid or liquid serum-containing or liquid Lee's medium PMID:8917572
- CWT1 (Cwt1p): null, homozygous diploid, classical genetics PMID:13129622
- GCN4 (amino acid starvation-responsive transcription factor): null, homozygous diploid, classical genetics, serum-containing medium PMID:12374745
- HSP90 (Hsp90 family chaperone): null, heterozygous diploid, classical genetics, liquid YPD plus serum at 37 deg C PMID:7591093
- HST7 (mitogen-activated protein kinase kinase): null, homozygous diploid, classical genetics, solid or liquid serum-containing medium, or liquid Lee's med PMID:8917572
- ICL1 (isocitrate lyase 1): null, homozygous diploid, classical genetics, liquid serum-containing or neutral pH media PMID:11452311
- KRE9 (Kre9p): null, heterozygous diploid, classical genetics, serum-containing galactose medium PMID:9707560
- MIG1 (transcription factor): null, homozygous diploid, classical genetics, serum-containing medium PMID:11532938
- MNT1 (alpha-1,2-mannosyltransferase KTR1): null, homozygous diploid, classical genetics, serum- or GlcNAc-containing or Spider media PMID:9636208
- NGT1 (Ngt1p): null, heterozygous diploid, classical genetics, GlcNAc-containing medium PMID:17192409; null, homozygous diploid, classical genetics, serum-containing medium PMID:17192409
- NIK1 (Nik1p): null, homozygous diploid, classical genetics, serum-containing medium PMID:15470110
- PLB1 (Plb1p): null, homozygous diploid, classical genetics PMID:9748287
- RIM101 (alkaline-responsive transcriptional regulator): null, homozygous diploid, classical genetics, arginine- or urea-containing media or 5% carbon dioxide PMID:19188358
- RIM8 (Rim8p): null, homozygous diploid, classical genetics, liquid Spider, Lee's, or serum-containing media at 37 deg C PMID:10601209; null, heterozygous diploid, classical genetics, liquid media PMID:10601209
- SLN1 (Sln1p): null, homozygous diploid, classical genetics, serum-containing medium PMID:15470110
- SOL1 (Sol1p): null, homozygous diploid, classical genetics, serum-containing medium PMID:15814839
- YVH1 (tyrosine protein phosphatase): null, homozygous diploid, classical genetics, serum-containing medium PMID:16000712
